# transcription coregulator activity

Organism: Gallus gallus
Source: Gene Ontology annotations
Aspect: molecular function
Evidence codes: IBA biological aspect of ancestor; IEA electronic annotation; ISS sequence or structural similarity

A transcription regulator activity that modulates the transcription of specific gene sets via binding to a DNA-binding transcription factor at a specific genomic locus, either on its own or as part of a complex. Coregulators often act by altering chromatin structure and modifications. For example, one class of transcription coregulators modifies chromatin structure through covalent modification of histones. A second class remodels the conformation of chromatin in an ATP-dependent fashion. A third class modulates interactions of DNA-bound DNA-binding transcription factors with other transcription coregulators.

Genes annotated directly (2):
- DDX1 (DEAD-box helicase 1): enables, IEA; ISS
- MED1 (mediator complex subunit 1): enables, IEA; ISS; IBA

Genes annotated directly: enables, IBA (48):
YAF2, DPF2, CAMTA1, RAI1, TCERG1L, KAT6B, ZNF410, TRIM66, MCIDAS, BAZ2A, GPS2, AKIRIN2, BAZ2B, HMGA2, MED29, MED21, GMNC, NPAT, JMJD1C, PBXIP1, TCERG1, LDB2, BCLAF1, AFF3, LDB1,
MTDH, PHF10, TRIM33, DPF3, GTF2A1L, ZXDC, EWSR1, A0A8V0YCN8, SMARCD2, GMNN, LEO1, HMGA1, A0A8V0XAB0, TAF15, ATF7IP, KDM3B, DPF1, BCLAF3, KAT6A, RAD54L2, AFF4, ZFP91, GON4L

Genes annotated directly: enables, IEA (34):
AEBP2, ARID3A, BTAF1, CREBBP, EP300, HCFC2, KAT2B, MED10, MED12, MED12L, MED13, MED13L, MED15, MED19, MED20, MED22, MED31, MED7, MED8, MED9, NFKB1, NFKBIZ, NRG1, NRIP1, NSD1,
PPARGC1A, PPARGC1B, PPRC1, PTPN14, TP53BP1, WWTR1, YAP1, ZBED1, ZBTB46

Genes annotated directly: enables, IEA; IBA (8):
- NAB2 (NGFI-A binding protein 2)
- SUPT20H (SPT20 homolog, SAGA complex component)
- MED4 (mediator complex subunit 4)
- NAB1 (NGFI-A binding protein 1)
- MED18 (mediator complex subunit 18)
- MED17 (mediator complex subunit 17)
- MED1L (mediator complex subunit 1 like)
- MED14 (mediator complex subunit 14)

Genes annotated directly: enables, IBA; IEA (6):
- KDM3A (lysine demethylase 3A)
- LMO4 (LIM domain only 4)
- LPXN (leupaxin)
- MED24 (mediator complex subunit 24)
- MED26 (mediator complex subunit 26)
- THRAP3 (thyroid hormone receptor associated protein 3)

Further genes annotated to more specific terms (245):
A0A8V0X885, A0A8V0YCN1, A0A8V0YVC0, A0A8V0YYC6, A0A8V0Z084, A0A8V0ZF08, A0A8V0ZUP5, A0A8V1A2C3, AATF, ACTN2, ACTN4, AES, ANKRD1, ARGLU1, ARID1A, ARID5A, ARID5B, ARL2BP, ATN1, BASP1, BCL10, BCL9, BCL9L, BCOR, BCORL1,
BEND6, BRCA1, BRD7, BRD8, BUD31, C1QBP, CABIN1, CASP8AP2, CBFA2T2, CBFA2T3, CBFB, CCAR1, CCDC124, CCND1, CDYL, CDYL2, CEBPZ, CENPJ, CHD4, CIR1, CITED2, CITED4, CNOT7, CNOT9, CRYM,
CTBP1, CTBP2, CTBPL, CTNNB1, DCAF6, DDX17, DDX54, DNAJB1, DNMT3B, DYRK1A, EN2, ENY2, EOMES, FAM129B, FHL2, HDAC1, HDAC3, HDAC7, HDAC9, HIF1AN, HIPK2, HMGB2, HNRNPU, HSBP1, HSBP1L1,
HYAL2, ID2, ID3, ING4, IRF2BP2, IRF2BPL, IRF4, JADE1, JAZF1, JMY, JUP, KAT2A, KCTD15, KDM1A, KDM4C, KDM5A, KDM5B, KMT2C, KMT2D, KMT2E, LCOR, LIMD1, LIMO1, LMCD1, LOC100857637,
LOC100858505, LOC107051449, LOC107054982, LOC107055444, LOC423499, LOC426615, LPIN1, LPIN2, MAML1, MAML2, MAML3, MED16, MED27, MID2, MIDEAS, MIER1, MIER2, MIER3, MINA, MKL1, MKL2, MMS19, MTA1, MTA2, MTA3,
MYBBP1A, MYCBP, MYOCD, MYSM1, N4BP2L2, NCOA1, NCOA2, NCOA3, NCOA4, NCOA6, NCOA7, NCOR1, NCOR2, NOC2L, NOTCH1, NOTCH2, NR0B2, NUCKS1, NUP98, PA2G4, PARK2, PARK7, PARP9, PHF12, PHF2,
PHF24, PIAS4, PKN3, POU2AF1, PRDM8, PRKCB, PSIP1, PSMC3IP, PUS1, PYGO1, PYGO2, RBBP8, RBM14, RBPMS2, RCOR1, RCOR3, RERE, RNF20, RRP1B, RUNX1T1, RWDD1, SAP30, SCAI, SERTAD2, SETD3,
SETD5, SFMBT1, SFR1, SIN3A, SIN3B, SIRT1, SLC30A9, SMARCA2, SMARCA4, SMARCB1, SNW1, SRA1, SS18, SS18L1, SSBP2, SSBP3, SUB1, SUPT3H, SUPT7L, TADA1, TADA2A, TADA2B, TADA3, TAF5L, TAF9,
TBL1XR1, TBLX1, TBXT, TCF20, TDRD3, TLE1, TLE3, TMEM173, TMF1, TOB2, TOX2, TOX3, TP53INP1, TP53INP2, TRERF1, TRIM14, TRIM24, TRIM25, TRIM28, TRIM32, TRIM37, TRIM8, TRIP4, UBE3A, URI1,
USP16, USP22, VGLL2, WBP2, WBP2NL, WDR77, WTIP, WWC1, WWOX, XPC, YEATS2, ZFPM1, ZFPM2, ZIC3, ZMIZ1, ZMYND11, ZMYND8, ZNF366, ZNF451, ZNF541

Identifier: GO:0003712
Synonyms: transcription cofactor activity; transcription coreceptor activity; transcriptional co-regulator
Parent terms: is a transcription regulator activity
Child terms with annotated genes: transcription coactivator activity (180); transcription corepressor activity (122)
